# phosphatidylinositol-3,4,5-trisphosphate 5-phosphatase activity

Organism: Bos taurus
Source: Gene Ontology annotations
Aspect: molecular function
Evidence codes: IBA biological aspect of ancestor; IEA electronic annotation

1,2-diacyl-sn-glycero-3-phospho-(1D-myo-inositol-3,4,5-trisphosphate) + H2O = 1,2-diacyl-sn-glycero-3-phospho-(1D-myo-inositol-3,4-bisphosphate) + phosphate.

Genes annotated directly (1):
- INPP5J (inositol polyphosphate-5-phosphatase J): enables, IBA; IEA

Genes annotated directly: enables, IEA (8):
- SYNJ2 (synaptojanin 2)
- SYNJ1 (synaptojanin 1)
- INPP5E (inositol polyphosphate-5-phosphatase E)
- PTPRQ (protein tyrosine phosphatase receptor type Q)
- INPPL1 (inositol polyphosphate phosphatase like 1)
- INPP5D (inositol polyphosphate-5-phosphatase D)
- OCRL (OCRL inositol polyphosphate-5-phosphatase)
- INPP5K (inositol polyphosphate-5-phosphatase K)

Identifier: GO:0034485
Parent terms: is a phosphatidylinositol trisphosphate phosphatase activity; is a phosphatidylinositol phosphate 5-phosphatase activity
